Organism: Homo sapiens
Source: Gene Ontology annotations
Aspect: cellular component
Evidence codes: IDA direct assay; IEA electronic annotation; ISS sequence or structural similarity

Genes annotated directly (2):
- ATP2A2: located in, IDA (part of heart left ventricle) PMID:16402920
- DHRS7C (dehydrogenase/reductase 7C): located in, ISS; IEA

GO term: longitudinal sarcoplasmic reticulum
The portion of the free sarcoplasmic reticulum consisting of longitudinal tubules that connect terminal cisternae.
Identifier: GO:0014801
Parent terms: is a cellular anatomical structure; part of sarcoplasmic reticulum
